Organism: Homo sapiens
Source: Harmonizome dataset Pathway Commons Protein-Protein Interactions
Set type: interacting protein
Association: protein-protein associations from low-throughput or high-throughput protein-protein interaction data
Measurement: association by data aggregation

Genes (580):
VIM, RPS2, ACAT1, YBX1, XRCC6, CCT3, CSNK1A1, PHF5A, SCAP, PAK2, LONP1, CCT6A, RPL5, YWHAE, EEF1E1, AP2B1, KRT10, NAA38, RPL14, RPS19, KPNA2, RBMX, TOP1, PPIA, HMGB2,
PHGDH, SFPQ, ESD, HNRNPC, PRPF8, COASY, WDR36, SNRNP70, RPS3A, EIF3E, RPL31, ACSM3, RPL27A, ACTR3, HBA2, RPS5, CSNK2B, HSPB1, IGF2R, VASP, VDAC1, HIP1, SRSF6, LDHB, ADAMTSL4,
LRPPRC, IGF2BP1, KIF2C, HNRNPA3, HNRNPH3, CUL3, BAG3, NONO, PGAM5, MTHFD1, FLNC, MRPL43, SUMO2, CCT8, NAA15, MBNL1, CAPN1, PFDN2, ACTC1, PPIH, MCM7, PABPC1, HNRNPR, ABCE1, SYNCRIP,
IKBKE, RANBP1, ATP5F1C, BOLA2, DNAJC7, EIF3L, IPO7, DIMT1, CAPRIN1, INPPL1, MYO18A, PPT1, RPS14, GP1BB, SAFB, RPL11, CD2AP, ITSN2, RPS8, GNAI3, FLNB, PRDX6, SRM, FUS, PSMB2,
ALYREF, S100A7, DIAPH1, CACYBP, ATP5ME, CAD, PDCD6IP, VDAC2, GART, TFRC, FSCN1, BLVRB, VCAM1, PCMT1, LDHA, ARF5, ATP5F1B, DDX21, DECR1, HSPA9, SAR1B, PSMA5, RBM3, SEC24C, RPL22,
EIF3K, UBE2M, XRCC5, PRMT1, LRRC59, TOMM34, SLC25A5, TIAL1, HBE1, HIP1R, VPS35, VAMP8, PHB1, GNB1L, HNRNPA0, RPL30, EIF3I, ATP5PO, RPL23A, HSPE1, HNRNPH1, NME2, NUDT21, PPID, YARS1,
STMN1, DDX39B, PI4KA, GALK1, TNPO1, EFTUD2, VCP, TRAF6, ANXA1, PES1, RFC4, TFAM, LGALS1, MRPL12, KRT2, YTHDF2, MATR3, BYSL, CFL1, RPA1, RPL36, YWHAZ, RPS15A, GCN1, PARP1,
CIRBP, GANAB, ETF1, MCM2, RPL15, PABPC4, H4C6, NUP93, MDM2, PSMA7, DDOST, RPLP0, KRT16, RALY, PPIL1, EMD, PSMC6, FLNA, CCT7, ITGB1, RPL18, SLIRP, TARS1, ASNS, FUBP1,
GAPDH, MYH10, MAP4, ESYT1, NPM1, KRT6A, AKR7A2, CPSF7, MRPL19, CLTA, ACTR6, SPTBN1, RAVER1, HNRNPK, PIK3R2, PCBP2, TRIM28, GLRX3, RPS25, MSN, STOM, HMGB1, H1-4, NAPA, ARPC4,
IST1, PSMA3, KRT18, RPS10, EIF4A1, LMNA, RARS1, VTA1, PFN1, MEPCE, HBG1, AGFG1, SLC2A1, RBM14, RSL1D1, ENO1, RPN1, HEATR1, PCBP1, HSD17B10, PTGES3, PIN1, TARDBP, RPL28, PSMD12,
RPL32, RPL10A, TOP2A, SND1, SNU13, PRRC2C, RBM4, DHX30, SMARCA5, HBG2, NACA, KRT8, CDK1, S100A8, SNRPF, CHMP2A, EIF3B, CLIC1, TXN, PDCD6, PRDX3, FARSB, SDHA, DYNC1H1, IGHG1,
RPL26, YWHAG, MCM4, QKI, MYBBP1A, CBX3, ILF3, DHX16, ACO2, PLEC, TRAP1, SRP14, UTP18, IDH1, PYCR1, DHX15, PPP1CA, HSPD1, MCM3, HSPA1B, SYK, KPNB1, SEPTIN7, SDCBP, NAT10,
RPS20, RPL8, DRG1, TMPO, MACROD1, IMMT, RPL6, HNRNPU, RAB10, BUB3, EPS15L1, DARS1, PFKP, HNRNPDL, EIF2S1, RPS23, TTC9C, PSMD9, VARS1, NUDC, CAPZA1, PSMA4, KRT9, CHMP4B, ATXN2L,
PHB2, GSTP1, CHD4, NTPCR, TLN1, EPB41, MIF, ANKRD17, RPS6, SEC61B, STAT5B, EIF4A3, RACK1, RPS11, CCT2, PPP1CB, ALDH18A1, ARCN1, ARL2, NUCLEOLIN, RAB35, RPS18, LYPLA2, PFKL, PCM1,
UCK2, SNX3, EIF3D, NQO1, STON2, LARP1, GH1, HADHA, PUM1, TIA1, SMARCA4, DDX42, PPP2R1A, CNBP, RPS27, KHSRP, HNF4A, ACP1, DDX3X, EIF1B, PSME3, HNF1A, CCT5, LYPLA1, DBN1,
HK2, PAFAH1B3, IGF2BP2, TUBB4B, CAPNS1, RAC2, LSM3, PICALM, ZYX, RPL12, MDN1, CSE1L, ABCC5, APOE, UPF1, PMVK, HNRNPF, SART3, MDH2, ATAD3A, SNRNP200, GTF2B, UBC, HNRNPL, RPS13,
RPL13, PRKDC, PKM, RPS21, HSP90AB1, KRT1, RPL19, DDX1, HNRNPA2B1, XPO5, MCC, LARS1, PDHA1, UBL5, RPL35, ITGA4, NUP155, PSMD13, MRPS23, ELAVL1, AP2S1, CLTC, RPS28, YWHAB, MCM5,
EIF4H, RPS26, RPL18A, EIF3C, SRSF1, PDCD10, PSMC5, PTPN11, G3BP1, STIP1, TAGLN2, HSP90AA1, H3-4, PSMA6, TCERG1, KIDINS220, TYMS, NDUFS1, PRDX2, HMGA1, RPL23, NUP214, TELO2, RPS9, MACROH2A1,
CCT4, SNRPD2, PPP1CC, APRT, RPL10, HP1BP3, MTREX, VCL, TUBB, KRT19, MEMO1, PRPF3, AIMP2, SRSF9, CBL, NUP205, MAPRE1, SF1, EEF2, AP2M1, DNM2, UBAP2L, EBNA1BP2, DLD, RPS16,
SEC31A, DNMT1, EIF4G1, HNRNPAB, EEF1D, SNRPA1, RPL4, SRI, TPR, CTSH, QARS, TTLL12, PRDX1, SRP9, DSP, PPA1, EPRS1, MCM6, FBL, RPL7A, ALDOA, U2AF2, H1-10, HSPA5, ERLIN1,
PSMA1, IARS1, RPSA, GSTK1, PNP, PSMB6, RPL7, YES1, PRMT5, SCRIB, ACTR2, PTPN23, EDC4, IQGAP1, FASN, H1-5, HSPA8, CRKL, TUFM, HNRNPD, DAZAP1, HNRNPM, FERMT3, DDX18, MRTO4,
PSMD11, ANP32B, EEF1B2, ANKHD1, COPA, MYL4, RCC2, GRB2, TUBB6, CTSD, GOLGA7, RPL38, PSMB1, PTBP1, DDX17, EIF3A, RAB5C, EIF4G2, SNRPD1, MARS1, CNOT1, RAN, FUBP3, LMNB1, NSUN2,
HNRNPA1, H2BC13, IPO5, ABCC6, NUP210, CAPZB, RPL17, RPS4X, NDUFA2, MACF1, NDUFS3, DDX5, TCP1, SDHB, ANXA2, SF3B3, EIF4E, CCAR1, RPS3, HBZ, SSRP1, RAP1B, SHBG, CHCHD3, FKBP4,
MAPK1, NOP56, ITGA5, TBC1D15, PSMD2

Set: AK2
adenylate kinase 2. Adenylate kinases are involved in regulating the adenine nucleotide composition within a cell by catalyzing the reversible transfer of phosphate groups among adenine nucleotides. Three isozymes of adenylate kinase, namely 1, 2, and 3, have been identified in vertebrates; this gene encodes isozyme 2. Expression of these isozymes is tissue-specific and developmentally regulated. Isozyme 2 is localized in the mitochondrial intermembrane space and may play a role in apoptosis. Mutations in this gene are the cause of reticular dysgenesis. Alternate splicing results in multiple transcript variants. Pseudogenes of this gene are found on chromosomes 1 and 2.[provided by RefSeq, Nov 2010] (NCBI Entrez Gene Database, 204)
Link: http://www.ncbi.nlm.nih.gov/gene/204
